Organism: Homo sapiens
Source: miEAA, miRPathDB WikiPathways mature

microRNAs (13):
- hsa-let-7a-5p
- hsa-let-7c-5p
- hsa-miR-125a-5p
- hsa-miR-1294
- hsa-miR-200a-3p
- hsa-miR-21-5p
- hsa-miR-223-3p
- hsa-miR-23a-3p
- hsa-miR-26b-5p
- hsa-miR-4268
- hsa-miR-4667-5p
- hsa-miR-4700-5p
- hsa-miR-8089

microRNA set: Cell Differentiation - Index
